# abnormal circadian behavior period

Organism: Mus musculus
Source: Mouse Genome Informatics, Mammalian Phenotype annotations of single-gene genotypes

any change in the cycle length of a behavior expressed when exposed to constant conditions without temporal cues

Genes whose perturbation gives this phenotype (5):
- Ankfn1 (ankyrin-repeat and fibronectin type III domain containing 1): Ankfn1<nmf9>/Ankfn1<nmf9> PMID:26131556
- Ncam1 (neural cell adhesion molecule 1): Ncam1<tm1Cgn>/Ncam1<tm1Cgn> PMID:11399310
- Play65: Play65/Play65<+>
- Usp2 (ubiquitin specific peptidase 2): Usp2<tm1.1Bjc>/Usp2<tm1.1Bjc> PMID:21966515
- Whl (wheels): Whl/Whl<+> PMID:8821757

Further genes annotated to more specific terms (47):
- Adcyap1 (adenylate cyclase activating polypeptide 1)
- Adcyap1r1 (adenylate cyclase activating polypeptide 1 receptor 1)
- Atp1a3 (ATPase, Na+/K+ transporting, alpha 3 polypeptide)
- Ciart (circadian associated repressor of transcription)
- Clock (clock circadian regulator)
- Cry1 (cryptochrome circadian regulator 1)
- Cry2 (cryptochrome circadian regulator 2)
- Csnk1d (casein kinase 1, delta)
- Csnk1e (casein kinase 1, epsilon)
- Dbp (D site albumin promoter binding protein)
- Fbxl21 (F-box and leucine-rich repeat protein 21)
- Fbxl3 (F-box and leucine-rich repeat protein 3)
- Fyn (Fyn proto-oncogene, Src family tyrosine kinase)
- Gpr176 (G protein-coupled receptor 176)
- Impa1 (inositol (myo)-1(or 4)-monophosphatase 1)
- Maged1 (MAGE family member D1)
- Mntm
- Ncor1 (nuclear receptor co-repressor 1)
- Nono (non-POU-domain-containing, octamer binding protein)
- Nr1d1 (nuclear receptor subfamily 1, group D, member 1)
- Nr2f6 (nuclear receptor subfamily 2, group F, member 6)
- Opn4 (opsin 4 (melanopsin))
- Per1 (period circadian clock 1)
- Per2 (period circadian clock 2)
- Per3 (period circadian clock 3)
- Play24
- Play41
- Play48
- Play57
- Play81
- Pou4f2 (POU domain, class 4, transcription factor 2)
- prtm
- Rab3a (RAB3A, member RAS oncogene family)
- Rasd1 (RAS, dexamethasone-induced 1)
- Rgs16 (regulator of G-protein signaling 16)
- Shtm
- Shtrm
- Syt10 (synaptotagmin X)
- Tmcrs
- Tmmch
- Tmshr
- Tmtrav
- Tmtri
- Tsht
- Vgf (VGF nerve growth factor inducible)
- Vip (vasoactive intestinal polypeptide)
- Zfhx3 (zinc finger homeobox 3)

Identifier: MP:0020468
Synonyms: abnormal circadian behaviour period
Parent terms: is a abnormal circadian behavior
Child terms with annotated genes: prolonged circadian behavior period (15); shortened circadian behavior period (38)
